Gene list: encephalomyopathy
Species: Homo sapiens
Database: Harmonizome dataset GeneRIF Biological Term Annotations
Set type: biological term
Association: gene-biological term associations from literature-supported statements describing functions of genes
Measurement: association by literature curation

Genes (17):
- MT-ND5 (mitochondrially encoded NADH dehydrogenase 5)
- MT-CO2 (mitochondrially encoded cytochrome c oxidase II)
- SUCLA2 (succinate-CoA ligase ADP-forming subunit beta)
- AIFM1 (apoptosis inducing factor mitochondria associated 1)
- COX6B1 (cytochrome c oxidase subunit 6B1)
- NDUFAF4 (NADH:ubiquinone oxidoreductase complex assembly factor 4)
- TARS2 (threonyl-tRNA synthetase 2, mitochondrial)
- SCO2 (synthesis of cytochrome C oxidase 2)
- MT-CO3 (mitochondrially encoded cytochrome c oxidase III)
- FASTKD2 (FASTK mitochondrial RNA regulator 2)
- SLC25A4 (solute carrier family 25 member 4)
- MT-ND3 (mitochondrially encoded NADH dehydrogenase 3)
- POLG (DNA polymerase gamma, catalytic subunit)
- MT-CO1 (mitochondrially encoded cytochrome c oxidase I)
- CALB1 (calbindin 1)
- TYMP (thymidine phosphorylase)
- MT-TR (mitochondrially encoded tRNA arginine)
